Organism: Mus musculus
Source: Mouse Genome Informatics, Mammalian Phenotype annotations of single-gene genotypes

Genes whose perturbation gives this phenotype (6):
- Klf3 (Kruppel-like transcription factor 3 (basic)): Klf3<m1Cmhd>/Klf3<+> PMID:23874215; Klf3<Gt(CH0516)Wtsi>/Klf3<Gt(CH0516)Wtsi> PMID:23874215
- Micu2 (mitochondrial calcium uptake 2): Micu2<Gt(OST409343)Lex>/Micu2<Gt(OST409343)Lex> PMID:29073106
- Ctsl (cathepsin L): Ctsl<tm1Cptr>/Ctsl<tm1Cptr> PMID:11972068
- Mrgprd (MAS-related GPR, member D): Mrgprd<tm5Mjz>/Mrgprd<tm5Mjz> PMID:30339496
- Fbn1 (fibrillin 1): Fbn1<tm1Hcd>/Fbn1<+> PMID:15546004
- Pitx2 (paired-like homeodomain transcription factor 2): Pitx2<tm1Kki>/Pitx2<tm1Kki> PMID:10572050

Further genes annotated to more specific terms (2):
- Tnnc1 (troponin C, cardiac/slow skeletal)
- Ttn (titin)

Phenotype: increased heart left atrium size
increased size of the left upper chamber of the heart
Identifier: MP:0008726
Synonyms: enlarged heart left atrium; enlarged left atrium; giant left atrium; increased cardiac left atrium size; increased heart LA size; increased heart left atrial size
Parent terms: is a abnormal heart left atrium morphology; is a increased heart atrium size
Child terms with annotated genes: increased heart left atrium weight (2)
